Organism: Homo sapiens
Source: ChEA3 tissue library, osteoblast
Content: genes co-expressed with the factor in samples of this tissue

Co-expressed genes (299):
ID4, ADAMTS2, HEY2, OLFM2, SDC2, NUDT10, RAB7B, ACTR2, XYLT1, JAG1, GUCY2C, UGDH, JADE3, NOTCH3, AKT3, PLCB1, TFCP2, KPNA3, ABLIM1, COL5A3, STK32B, ZNF469, ARHGAP42, ARPC5, ANK1,
STK17A, SNX25P1, MMP16, MTMR6, MTMR2, NUDT11, HS6ST1, ELN, NECTIN1, DLX5, DSP, PLS3, KRAS, WDR88, SLAIN2, YWHAH, ELAC1, RDX, XK, PPFIA2, PDE3A, CAB39L, SLC1A4, TPM4, CFL2,
USP13, ARHGAP17, KLF6, RWDD4, KBTBD8, GHR, REM1, EDNRA, KLHL42, DDX1, HES1, RSU1, MAP1B, MSRB3, MBLAC2, KIF1B, ZNF507, DSTN, CREB3L1, SLC12A6, PITX2, ZSCAN12P1, MAMLD1, AKAP1, PARVA,
TRAK1, MORF4L1, PAK2, C5orf24, CNKSR2, ZBTB21, ZIC4, BACH2, LRP4, ROCK2, SLC18A2, PRR5L, RP11-835E18.4, TRIM5, PABIR1, FCF1P2, GPHN, TSEN15, CCNYL1, ZNF454, ALCAM, SBDS, STMP1, WDFY1, RAB14,
MTMR9, GNPNAT1, PPP3R1, ZNF30, RP11-266L9.6, PRPS1P2, ALKBH8, ZNF532, RC3H2, NHSL2, SLCO1C1, ABCE1, USP16, NACAD, ENAH, ARCN1, ALDH1A3, ZIC1, NPTN, OSTF1, SEC24D, IREB2, VSTM4, RP11-266L9.3, ITGA9,
KIT, SCML2P2, RP11-178C3.1, CTNND2, TAGLN, ARSJ, PRKD3, MFAP3, RIPK4, PLBD1, ACTA2, ATP6V1E2, XPNPEP1, GAP43, HEYL, PCYT1A, PAFAH1B1, KLHL20, TUBB2A, MED1, ENPEP, DACT1, TRPC3, CCIN, DBNDD2,
SMURF1, AZIN1, NKAPL, AGTPBP1, HSPA8P4, KDM1B, RP11-989E6.13, GSPT2, CAP1, VN1R83P, SYNJ2, HSPB2, CCNJ, FITM2, RNGTT, GAREM1, RTL3, RPSAP70, ZMYND11, HIVEP1, ATL1, DLAT, EYA2, ZFHX4, LASP1,
DPY19L2P5, MAPK1, PPM1AP1, RIOX2, WDR1, FKBP14, QSER1, PJA1, ADAM22, NPAS4, NTN4, TEX36, UBE2K, RPS9P1, BX842568.4, PIGW, CMPK1, SASH1, WNK3, ACTR3, WASF2, NAP1L3, AXIN2, E2F3, PIGM,
COX4I1P2, FERMT2, IDE, WDR82, ZFP69, RP11-12A20.4, CTA-253N17.1, KCNQ5, ZHX1, PKDREJ, CRIP1, HIPK1, ENOX2, ZNF878, PKP1, OTUD7A, RP11-258C19.4, CDH12P2, DYNC1LI1, ABRAXAS2, VCL, MYL9, CRISPLD2, STK39, UBLCP1,
GUCY1B1, ZNF146, SMIM13, SCYL2, PPP1R8, SNX12, ISY1-RAB43, PURB, IL17RB, SGPL1, KAZN, POPDC1, TGFB3, STRAP, MAN2A1, ADSS2, POLR3B, RP11-529K1.3, SLC25A15, ERBB4, DESI2, FAM27E3, BZW1P2, CHUK, TMOD2,
SRPRB, ADGRL3, ADCY1, WWP1, SACS, MEX3B, EDA, ELMO2, RTL6, TMEM109, VAPB, JAK2, AC013461.1, SNX4, GFM1, SOX6, DDX21, NFYA, CTD-2367A17.1, RADIL, TSLIG3A, MCF2, SLC38A1, OSBPL11, AC006116.27,
RTL8B, NPR3, OGFOD1, LPCAT4, TTYH2, CHSY3, CORO1C, TRAM1L1, INSYN1, DEGS1, RP11-27I1.4, BEND3, AMMECR1L, PPIP5K2, SNAI2, FOXJ2, ZNF649, API5, OCRL, KRT9, SHOC2, TARS1, CNN3, FCRLB

Transcription factor: EN1 (engrailed homeobox 1)
